Dpapp
Caenorhabditis elegans, WormBase anatomy annotations

Embryonic cell of pedigreeDpapp .

Identifier: WBbt:0006366
Parent terms: is a body wall muscle cell from D lineage; is a embryonic cell; is a VMR

Genes expressed here (5):
- fkh-2 (Forkhead box protein fkh-2): WBPaper00004461
- hlh-1 (Myoblast determination protein 1 homolog): WBPaper00002044
- pes-1 (Forkhead box protein pes-1): WBPaper00001926
- pha-1 (F-box domain-containing protein;FTH domain-containing protein): WBPaper00002047
- unc-130 (Forkhead box protein unc-130): WBPaper00040986
